Gene list: Small Parietal Bone MP:0004418
Species: Mus musculus
Database: Enrichr library MGI Mammalian Phenotype Level 4 2024
Set type: genes associated with a phenotype
Resource: http://www.informatics.jax.org/

Genes (15):
- Alx1 (ALX homeobox 1)
- Alx4 (aristaless-like homeobox 4)
- Baz1b (bromodomain adjacent to zinc finger domain, 1B)
- Bmp1 (bone morphogenetic protein 1)
- Chuk (conserved helix-loop-helix ubiquitous kinase)
- Dkk1 (dickkopf WNT signaling pathway inhibitor 1)
- Dlx5 (distal-less homeobox 5)
- Fgfr2 (fibroblast growth factor receptor 2)
- Gas1 (growth arrest specific 1)
- Hcfc1 (host cell factor C1)
- Rps6ka3 (ribosomal protein S6 kinase A3)
- Scube1 (signal peptide, CUB domain, EGF-like 1)
- Slc10a7 (solute carrier family 10 (sodium/bile acid cotransporter family), member 7)
- Tgfb2 (transforming growth factor, beta 2)
- Tmem107 (transmembrane protein 107)
